ectoderm formation
Xenopus laevis, Gene Ontology annotations

The formation of ectoderm during gastrulation.

Identifier: GO:0001705
Parent terms: is a formation of primary germ layer; part of ectoderm development
Aspect: biological process
Evidence codes: ISS sequence or structural similarity

Genes annotated directly (1):
- lhx1.L (LIM homeobox 1 L homeolog): acts upstream of or within, ISS
